# 43 iModulon

Organism: Methylotuvimicrobium buryatense 5GB1
Source: iModulonDB, dataset modulome
Method: independent component analysis of an RNA expression compendium
Expression variance explained: 2.38%

Member genes:
- EQU24_RS00190: hypothetical protein
- EQU24_RS00250: hypothetical protein
- EQU24_RS00525
- EQU24_RS01135: hypothetical protein
- EQU24_RS01150: hypothetical protein
- EQU24_RS01245: helix-turn-helix domain-containing protein [Function unknown]
- lexA (EQU24_RS01385): transcriptional repressor LexA [Transcription]
- EQU24_RS01435: hypothetical protein
- EQU24_RS01440: hypothetical protein
- cysT (EQU24_RS01655): sulfate ABC transporter permease subunit CysT [Inorganic ion transport and metabolism]
- EQU24_RS01660: sulfate ABC transporter substrate-binding protein [Inorganic ion transport and metabolism]
- EQU24_RS02085: S8 family serine peptidase [Post-translational modification, protein turnover, and chaperones]
- EQU24_RS02090: transposase [Replication, recombination and repair]
- EQU24_RS03580: SulP family inorganic anion transporter [Inorganic ion transport and metabolism]
- EQU24_RS04275: pilin [Cell motility]
- EQU24_RS04595: pilus assembly protein [Cell motility]
- EQU24_RS04605: hypothetical protein
- EQU24_RS04745: hypothetical protein
- EQU24_RS04950: hypothetical protein
- EQU24_RS05415: DUF2341 domain-containing protein [Intracellular trafficking, secretion, and vesicular transport]
- EQU24_RS06205: hypothetical protein
- EQU24_RS06320
- EQU24_RS06665: hypothetical protein [Cell motility]
- EQU24_RS06670: hypothetical protein
- EQU24_RS06675: GTP-binding protein [Function unknown]
- EQU24_RS06680: hypothetical protein
- EQU24_RS06695: phosphate/phosphite/phosphonate ABC transporter substrate-binding protein [Inorganic ion transport and metabolism]
- EQU24_RS07995: IS3 family transposase [Replication, recombination and repair]
- EQU24_RS08030: IS4 family transposase [Replication, recombination and repair]
- EQU24_RS08170: peroxiredoxin [Post-translational modification, protein turnover, and chaperones]
- EQU24_RS08555: hypothetical protein
- EQU24_RS09155: hypothetical protein
- EQU24_RS09235
- EQU24_RS09835
- EQU24_RS10630: hypothetical protein
- EQU24_RS10700: hypothetical protein
- EQU24_RS10965: phage tail protein [Function unknown]
- EQU24_RS10985: DUF4255 domain-containing protein [Function unknown]
- EQU24_RS10990: hypothetical protein
- EQU24_RS10995: HYR domain-containing protein [Secondary metabolites biosynthesis, transport, and catabolism]
- EQU24_RS11200: hypothetical protein
- EQU24_RS11225: virulence protein SciE type [Function unknown]
- EQU24_RS12395: acyl-CoA thioesterase [Function unknown]
- EQU24_RS12460
- EQU24_RS12525
- EQU24_RS12805: IS4 family transposase [Replication, recombination and repair]
- EQU24_RS13090: type II toxin-antitoxin system PemK/MazF family toxin [Signal transduction mechanisms]
- EQU24_RS13975
- fae (EQU24_RS14315): formaldehyde-activating enzyme [Function unknown]
- EQU24_RS14505: hypothetical protein [Function unknown]
- EQU24_RS14555: CsbD family protein
- EQU24_RS14655: hypothetical protein
- EQU24_RS14750: DUF883 family protein [Function unknown]
- EQU24_RS14755: hemerythrin domain-containing protein [Function unknown]
- EQU24_RS14765: hypothetical protein [Function unknown]
- EQU24_RS14790: diguanylate cyclase [Signal transduction mechanisms]
- EQU24_RS14930: hypothetical protein
- EQU24_RS15740: hypothetical protein
- EQU24_RS16030: hypothetical protein [Post-translational modification, protein turnover, and chaperones]
- EQU24_RS16035: Flp family type IVb pilin [Intracellular trafficking, secretion, and vesicular transport]
- EQU24_RS16060: hypothetical protein
- EQU24_RS16250: hypothetical protein
- EQU24_RS16415: hypothetical protein
- EQU24_RS16420: hypothetical protein
- EQU24_RS16425: YkgJ family cysteine cluster protein [Function unknown]
- EQU24_RS16430: hypothetical protein
- EQU24_RS16435: hypothetical protein
- EQU24_RS16440: WGR domain-containing protein [Function unknown]
- EQU24_RS16445: ribbon-helix-helix protein, CopG family [Transcription]
- EQU24_RS17160: nitrogen fixation protein NifX [Function unknown]
- EQU24_RS17225: ferredoxin [Energy production and conversion]
- EQU24_RS17310: hypothetical protein
- EQU24_RS17360: ISKra4 family transposase [Replication, recombination and repair]
- EQU24_RS17665: IS4 family transposase [Replication, recombination and repair]
- EQU24_RS17670: ISAzo13 family transposase [Replication, recombination and repair]
- EQU24_RS18430: IS4 family transposase [Replication, recombination and repair]
- EQU24_RS19155: DUF2182 domain-containing protein [Function unknown]
- EQU24_RS19585: PilT/PilU family type 4a pilus ATPase [Cell motility]
- EQU24_RS19880: hypothetical protein
- lexA (EQU24_RS19890): transcriptional repressor LexA [Transcription]
- EQU24_RS20040: TIGR03790 family protein [Function unknown]
- EQU24_RS20110: response regulator [Signal transduction mechanisms]
- EQU24_RS20115: EAL domain-containing protein [Signal transduction mechanisms]
- EQU24_RS20175: hypothetical protein
- EQU24_RS20180: protein containing Six-hairpin glycosidase-like domain
- EQU24_RS20485: PEP-CTERM sorting domain-containing protein
- EQU24_RS20490: Fis family transcriptional regulator [Transcription]
- EQU24_RS20590: hypothetical protein
- EQU24_RS20770: hypothetical protein
- EQU24_RS20950: ISKra4 family transposase [Replication, recombination and repair]
- EQU24_RS21260: hypothetical protein
- EQU24_RS21645: hypothetical protein

Category: Uncharacterized
